# btk

Organism: Homo sapiens
Source: Harmonizome dataset GeneRIF Biological Term Annotations
Set type: biological term
Association: gene-biological term associations from literature-supported statements describing functions of genes
Measurement: association by literature curation

Bruton agammaglobulinemia tyrosine kinase. The protein encoded by this gene plays a crucial role in B-cell development. Mutations in this gene cause X-linked agammaglobulinemia type 1, which is an immunodeficiency characterized by the failure to produce mature B lymphocytes, and associated with a failure of Ig heavy chain rearrangement. Alternative splicing results in multiple transcript variants encoding different isoforms. [provided by RefSeq, Dec 2013] (NCBI Entrez Gene Database, 695)

Genes (21):
- CD40 (CD40 molecule)
- CREB1 (cAMP responsive element binding protein 1)
- TLR8 (toll like receptor 8)
- HGF (hepatocyte growth factor)
- TLR4 (toll like receptor 4)
- SYK (spleen associated tyrosine kinase)
- TLR2 (toll like receptor 2)
- AKT1 (AKT serine/threonine kinase 1)
- PRKCA (protein kinase C alpha)
- TLR7 (toll like receptor 7)
- BAG3 (BAG cochaperone 3)
- BTK (Bruton tyrosine kinase)
- BCL2 (BCL2 apoptosis regulator)
- YWHAZ (tyrosine 3-monooxygenase/tryptophan 5-monooxygenase activation protein zeta)
- CALM1 (calmodulin 1)
- TIRAP (TIR domain containing adaptor protein)
- TLR9 (toll like receptor 9)
- IBTK (inhibitor of Bruton tyrosine kinase)
- ANKRD54 (ankyrin repeat domain 54)
- PLCG2 (phospholipase C gamma 2)
- BLNK (B cell linker)
